Gene list: PMC6262310-Table 4.XLSX-miR-2440-TGFBR2 TGFBR2
Species: Homo sapiens
Database: Enrichr library Rummagene kinases
Study: PMC6262310
Set type: gene sets mined from supplementary tables of open-access papers
Resource: https://rummagene.com/

Genes (21):
P2RX7 PRKCA FANCD2 FOXP1 ZBTB46 DUSP10 ZBTB16 ITK SHH DOCK2 PPP3CB PPARGC1B PRDM1 TSC1 GNL1 ZFPM1 EXO1 ATP11C STAT5B ZAP70 ZBTB7B
